Organism: Arabidopsis thaliana
Source: Gene Ontology annotations
Aspect: biological process
Evidence codes: IBA biological aspect of ancestor; IEA electronic annotation; IMP mutant phenotype

Genes annotated directly (1):
- FAAH (fatty acid amide hydrolase): acts upstream of or within, IMP PMID:21372125 | involved in, IBA; IEA

GO term: N-acylethanolamine metabolic process
The chemical reactions and pathways involving N-acylethanolamines. An N-acylethanolamine is an ethanolamine substituted at nitrogen by an acyl group.
Identifier: GO:0070291
Synonyms: N-acylethanolamine metabolism; NAE metabolic process; NAE metabolism
Parent terms: is a primary alcohol metabolic process
